resistance to chemicals: absent (amphotericin B)
Saccharomyces cerevisiae S288C, Saccharomyces Genome Database phenotype annotations

Parent terms: is a resistance to chemicals: absent

Genes whose perturbation gives this phenotype (1):
- YSP2 (Ysp2p): null, classical genetics PMID:29927351
